missing distal tip cells WBPhenotype:0001962
Caenorhabditis elegans, WormEnrichr library Phenotypes WormBase 2018

Set type: genes associated with a phenotype

Genes (16):
- Y48G8AL.15 (nucleoside-diphosphate kinase)
- sys-1 (Beta-catenin homolog sys-1)
- cki-1 (Cyclin-dependent kinase inhibitor 1)
- lit-1 (Serine/threonine kinase NLK)
- gon-4 (GON-4-like protein)
- pop-1 (Protein pop-1)
- lin-17 (Frizzled-4)
- gon-14 (HAT C-terminal dimerization domain-containing protein)
- gon-16
- cyd-1 (G1/S-specific cyclin-D)
- wrm-1 (Armadillo repeat-containing protein wrm-1)
- mig-5 (Segment polarity protein dishevelled homolog mig-5)
- Y65B4BL.6 ((Na+)-NQR maturation NqrM)
- gon-15
- ceh-22 (Homeobox domain-containing protein;Homeobox protein ceh-22)
- dsh-2 (DiSHevelled related)
